GO term: transcription elongation factor complex
Species: Escherichia coli K-12
Database: Gene Ontology annotations
Description: Any protein complex that interacts with RNA polymerase II to increase (positive transcription elongation factor) or reduce (negative transcription elongation factor) the rate of transcription elongation.
Identifier: GO:0008023
Parent terms: is a nuclear protein-containing complex; part of nucleoplasm
Aspect: cellular component
Evidence codes: NAS non-traceable author statement

Genes annotated directly (8):
- nusG (transcription termination/antitermination factor NusG): part of, NAS PMID:26132790
- rpsJ (30S ribosomal subunit protein S10): part of, NAS PMID:26132790
- rpoC (RNA polymerase subunit beta'): part of, NAS PMID:26132790
- rpoA (RNA polymerase subunit alpha): part of, NAS PMID:26132790
- nusA (transcription termination/antitermination protein NusA): part of, NAS PMID:26132790
- rpoB (RNA polymerase subunit beta): part of, NAS PMID:26132790
- rpoZ (RNA polymerase subunit omega): part of, NAS PMID:26132790
- nusB (transcription antitermination protein NusB): part of, NAS PMID:26132790
